SLC39A11
Homo sapiens, Enrichr library BioPlex 2017

Set type: proteins that physically interact with the named protein or belong to its complex
Resource: http://bioplex.hms.harvard.edu/

Genes (23):
- SCN2B (sodium voltage-gated channel beta subunit 2)
- LRRC4C (leucine rich repeat containing 4C)
- HAL (histidine ammonia-lyase)
- WBP1 (WW domain binding protein 1)
- VASN (vasorin)
- CD274 (CD274 molecule)
- GALNT16 (polypeptide N-acetylgalactosaminyltransferase 16)
- TMEM51 (transmembrane protein 51)
- CLEC2D (C-type lectin domain family 2 member D)
- GAPDHS (glyceraldehyde-3-phosphate dehydrogenase, spermatogenic)
- PCDHB16 (protocadherin beta 16)
- PVRIG (PVR related immunoglobulin domain containing)
- SPN (sialophorin)
- CD33 (CD33 molecule)
- SIGLEC12 (sialic acid binding Ig like lectin 12)
- ST3GAL1 (ST3 beta-galactoside alpha-2,3-sialyltransferase 1)
- IZUMO1 (izumo sperm-oocyte fusion 1)
- NTRK3 (neurotrophic receptor tyrosine kinase 3)
- FAM174A (family with sequence similarity 174 member A)
- EPHA1 (EPH receptor A1)
- A2ML1 (alpha-2-macroglobulin like 1)
- PMEL (premelanosome protein)
- PON2 (paraoxonase 2)
